Organism: Homo sapiens
Source: Enrichr library Virus-Host PPI P-HIPSTer 2020
Set type: human proteins that interact, or are predicted to interact, with a virus or viral protein
Resource: http://phipster.org/

Genes (45):
FMNL1, FBXO11, ITGA4, STAT3, SRC, ARRB2, BAG3, SRPK2, DIAPH1, STAT1, BRCA1, HSP90AA1, EZR, EVL, PDE4D, EP300, TP53, VCAM1, TUBB, SUMO2, CDK2, ARHGEF11, CD8A, DAAM1, ESR1,
HSP90AB1, ARHGEF4, MSN, WASF1, GRB2, TARS1, NPM1, HSPA5, GSK3B, RBM15, RAPH1, VARS1, SNRPE, ENAH, FN1, EGFR, KIR3DS1, FASLG, MEX3C, PFAS

Gene list: Norovirus Hu/Norwalk/20014/2009/VNM protein p48 (gene: POL)
